# ZCCHC17

Organism: Homo sapiens
Source: miEAA, NPInter mature

microRNAs (4):
- hsa-miR-362-5p
- hsa-miR-212-5p
- hsa-miR-3129-5p
- hsa-miR-31-5p
